Organism: Homo sapiens
Source: Human Phenotype Ontology gene annotations

Genes with this phenotype in their diseases (60):
- ABCB6 (ATP binding cassette subfamily B member 6 (LAN blood group)): Dyschromatosis universalis hereditaria (ORPHA:241, frequent)
- AKT1 (AKT serine/threonine kinase 1): Proteus syndrome (ORPHA:744, frequent)
- ARL6IP6 (ARF like GTPase 6 interacting protein 6): Cutis marmorata telangiectatica congenita (ORPHA:1556, occasional)
- ATM (ATM serine/threonine kinase): Ataxia-telangiectasia (ORPHA:100, occasional)
- BRAF (B-Raf proto-oncogene, serine/threonine kinase): Cardiofaciocutaneous syndrome (ORPHA:1340, frequent)
- BRCA1 (BRCA1 DNA repair associated): Fanconi anemia (ORPHA:84, occasional)
- BRCA2 (BRCA2 DNA repair associated): Fanconi anemia (ORPHA:84, occasional)
- BRIP1 (BRCA1 interacting DNA helicase 1): Fanconi anemia (ORPHA:84, occasional); Fanconi anemia complementation group J (OMIM:609054, 8/11)
- BUB1 (BUB1 mitotic checkpoint serine/threonine kinase): Mosaic variegated aneuploidy syndrome (ORPHA:1052, occasional)
- BUB1B (BUB1 mitotic checkpoint serine/threonine kinase B): Mosaic variegated aneuploidy syndrome (ORPHA:1052, occasional)
- BUB3 (BUB3 mitotic checkpoint protein): Mosaic variegated aneuploidy syndrome (ORPHA:1052, occasional)
- CEP57 (centrosomal protein 57): Mosaic variegated aneuploidy syndrome (ORPHA:1052, occasional)
- CIB1 (calcium and integrin binding 1): Inherited epidermodysplasia verruciformis (ORPHA:302, frequent)
- ERCC4 (ERCC excision repair 4, endonuclease catalytic subunit): Fanconi anemia (ORPHA:84, occasional)
- FAAP100 (FA core complex associated protein 100): Fanconi anemia (ORPHA:84, occasional)
- FANCA (FA complementation group A): Fanconi anemia (ORPHA:84, occasional)
- FANCB (FA complementation group B): Fanconi anemia (ORPHA:84, occasional)
- FANCC (FA complementation group C): Fanconi anemia (ORPHA:84, occasional)
- FANCD2 (FA complementation group D2): Fanconi anemia (ORPHA:84, occasional)
- FANCE (FA complementation group E): Fanconi anemia (ORPHA:84, occasional)
- FANCF (FA complementation group F): Fanconi anemia (ORPHA:84, occasional)
- FANCG (FA complementation group G): Fanconi anemia complementation group G (OMIM:614082); Fanconi anemia (ORPHA:84, occasional)
- FANCI (FA complementation group I): Fanconi anemia (ORPHA:84, occasional)
- FANCL (FA complementation group L): Fanconi anemia (ORPHA:84, occasional)
- FANCM (FA complementation group M): Fanconi anemia (ORPHA:84, occasional)
- GNA11 (G protein subunit alpha 11): Cutis marmorata telangiectatica congenita (ORPHA:1556, occasional)
- IL7 (interleukin 7): Inherited epidermodysplasia verruciformis (ORPHA:302, frequent)
- KDM5C (lysine demethylase 5C): KDM5C-related syndromic X-linked intellectual disability (ORPHA:85279, occasional)
- KRAS (KRas proto-oncogene, GTPase): Cardiofaciocutaneous syndrome (ORPHA:1340, frequent)
- LRRC7 (leucine rich repeat containing 7): autosomal dominant intellectual developmental disorder 77 (OMIM:621415, 1/1)
- LZTR1 (leucine zipper like post translational regulator 1): Familial isolated café-au-lait macules (ORPHA:2678, very frequent)
- MAD2L2 (mitotic arrest deficient 2 like 2): Fanconi anemia (ORPHA:84, occasional)
- MAN1B1 (mannosidase alpha class 1B member 1): MAN1B1-CDG (ORPHA:397941, very rare)
- MAP2K1 (mitogen-activated protein kinase kinase 1): Cardiofaciocutaneous syndrome (ORPHA:1340, frequent)
- MAP2K2 (mitogen-activated protein kinase kinase 2): Cardiofaciocutaneous syndrome (ORPHA:1340, frequent); Neurofibromatosis-Noonan syndrome (ORPHA:638, very frequent)
- MLH1 (mutL homolog 1): mismatch repair cancer syndrome 1 (OMIM:276300, 20/21)
- MSH2 (mutS homolog 2): mismatch repair cancer syndrome 2 (OMIM:619096)
- MSH6 (mutS homolog 6): mismatch repair cancer syndrome 3 (OMIM:619097, 6/6)
- NF1 (neurofibromin 1): neurofibromatosis-Noonan syndrome (OMIM:601321, 22/22); neurofibromatosis type 1 (OMIM:162200, 677/781); Watson syndrome (OMIM:193520, 3/3); 2 more
- PALB2 (partner and localizer of BRCA2): Fanconi anemia (ORPHA:84, occasional)
- PCNT (pericentrin): Microcephalic osteodysplastic primordial dwarfism type II (ORPHA:2637, frequent)
- PDE11A (phosphodiesterase 11A): Carney complex (ORPHA:1359, frequent)
- PLXND1 (plexin D1): Moebius syndrome (ORPHA:570, occasional)
- PMS2 (PMS1 homolog 2, mismatch repair system component): mismatch repair cancer syndrome 4 (OMIM:619101)
- PRKAR1A (protein kinase cAMP-dependent type I regulatory subunit alpha): Carney complex (ORPHA:1359, frequent)
- PTEN (phosphatase and tensin homolog): Bannayan-Riley-Ruvalcaba syndrome (ORPHA:109, occasional); Cowden syndrome (ORPHA:201, occasional)
- RAD51 (RAD51 recombinase): Fanconi anemia (ORPHA:84, occasional)
- RAD51C (RAD51 paralog C): Fanconi anemia (ORPHA:84, occasional)
- RERE (arginine-glutamic acid dipeptide repeats): neurodevelopmental disorder with or without anomalies of the brain, eye, or heart (OMIM:616975, 1/10)
- REV3L (REV3 like, DNA directed polymerase zeta catalytic subunit): Moebius syndrome (ORPHA:570, occasional)
- RFWD3 (ring finger and WD repeat domain 3): Fanconi anemia (ORPHA:84, occasional)
- SLX4 (SLX4 structure-specific endonuclease subunit): Fanconi anemia (ORPHA:84, occasional)
- SPRED1 (sprouty related EVH1 domain containing 1): Legius syndrome (ORPHA:137605, very frequent)
- TMC6 (transmembrane channel like 6): Inherited epidermodysplasia verruciformis (ORPHA:302, frequent)
- TMC8 (transmembrane channel like 8): Inherited epidermodysplasia verruciformis (ORPHA:302, frequent)
- TP63 (tumor protein p63): Limb-mammary syndrome (ORPHA:69085, very rare)
- TRIP13 (thyroid hormone receptor interactor 13): Mosaic variegated aneuploidy syndrome (ORPHA:1052, occasional)
- TWIST2 (twist family bHLH transcription factor 2): Focal facial dermal dysplasia type III (ORPHA:1807, occasional)
- UBE2T (ubiquitin conjugating enzyme E2 T): Fanconi anemia (ORPHA:84, occasional)
- XRCC2 (X-ray repair cross complementing 2): Fanconi anemia (ORPHA:84, occasional)

Phenotype: Multiple cafe-au-lait spots
The presence of six or more cafe-au-lait spots.
Identifier: HP:0007565
Parent terms: is a Cafe-au-lait spot
